microRNA set: muscle filament sliding (GO:0030049)
Species: Rattus norvegicus
Database: miEAA, GO Annotations indirect mature

microRNAs (4):
rno-miR-21-5p, rno-miR-293-5p, rno-miR-29c-3p, rno-miR-338-3p
